Cystamine dihydrochloride
Homo sapiens, DSigDB

Evidence: ChEMBL activity

Targets (3):
- MAPT (microtubule associated protein tau): Potency 12589.3 nM; Potency 14125.4 nM
- EHMT2 (euchromatic histone lysine methyltransferase 2): Potency 25118.9 nM
- MPHOSPH8 (M-phase phosphoprotein 8): Potency 79432.8 nM
